# TMOD4

Organism: Homo sapiens
Source: miEAA, NPInter mature

microRNAs (6):
- hsa-miR-205-5p
- hsa-miR-28-3p
- hsa-miR-300
- hsa-miR-381-3p
- hsa-miR-485-3p
- hsa-miR-539-3p
